Transcription factor: ATF1 (activating transcription factor 1)
Species: Homo sapiens
Database: ChEA3 tissue library, heart
Content: genes co-expressed with the factor in samples of this tissue

Co-expressed genes (300):
AC005336.5, HNF1A, SLC22A2, C1orf210, CD226, PTMAP5, KCNH1, FTH1P11, UBE3D, PTMAP2, MTCO1P53, ZNF69, ZNF169, CENPO, ZNF764, FAM110A, SLC25A45, MTRNR2L5, PCYT1B, TAL1, VPS37C, KIAA0513, ST6GAL2, METTL13, FLAD1,
RPF2, WDR55, NUAK2, ATF7IP2, ANKRD13C, IRF2, ANKRD40, GGA3, SP3, RAB35, CDT1, RAB3A, SAMHD1, ADAMTSL2, SFSWAP, RUFY1, SAP30BP, SRD5A3, HEXIM1, ZFPM2, BAIAP2L1, UBE2V2, ZNF814, CGRRF1, RIOK3,
POLD1, PPA2, SPTLC1, TXLNA, DRG1, USP49, FXYD5, RNF123, CD68, XPO5, LARP4B, PMM2, PTGS1, DNTTIP2, GTF2IRD2, AC113404.1, ARFGAP2, XRN1, MCM5, SRSF1, ZMIZ1, DGCR2, SRSF4, ANKHD1, ARHGAP26,
ANKRD28, KDM3A, MAP3K5, GLB1, B4GALT5, ISOC1, CFAP68, NUMB, U2AF2, ELOVL7, SPPL2A, NDUFS6, LCOR, MTURN, MXD4, SLIT2, PPP4R2, FTH1P10, PKHD1L1, TGFB1, SMARCE1, MTCO2P12, DDX21, CAVIN2, GSE1,
TYRO3, CAMK2D, ADIPOR1, PDS5A, MED13, OGFRL1, SLC44A2, CREBBP, ARPP19, KDM5C, DKC1, MYLK, WDR26, ARL6IP4, GLUL, EIF3M, OAZ1, BTBD1, NFIX, PLEKHJ1, AC240274.1, ARID1A, RP11-248E9.7, ACTG1P12, TREML1,
TPT1P9, AL353662.1, RHCE, H2AC12, CCDC87, CTC-281F24.3, CTD-2521M24.4, PPIL6, TMSB4XP4, POLR3G, LAT, PARPBP, ILF3, WHAMMP3, SDHC, GIN1, ZNF789, STON2, STK10, SLC24A3, HSPA4, FAM117B, MANF, TRAM1, JSRP1,
RBM8A, TXNL4B, COPB2, PPHLN1, SEPTIN7P2, DNM3, MPPE1, TSPAN33, WDR24, SRP19, CWF19L1, SCAND3, ARL6IP5, SLC10A3, PAQR5, SERINC3, MLYCD, MAD2L1, CFAP69, ELK1, ZMYM2, FARSB, EYA3, H2AC6, GTF2A2,
MALSU1, BMI1, ERICH3, PPBP, RNF169, RNF217, ADCY9, PARP1, DNAJB14, VKORC1L1, ZNF383, CERT1, STIM1, STMP1, SLC35B1, VMA12, ZNF75A, TMEM209, TXNDC12, ZNF252P, KLF3, USP15, ZNF384, RBM10, TRIM13,
ACYP2, PIAS1, SCYL2, IRGQ, MAX, RGP1, ARHGDIB, TAGLN2, H2BC18, CAMTA2, NPC1, GLS, DDI2, EXOC4, TNFAIP2, DAAM2, SIAE, CHTF8, ATP5MC3, VPS26C, ABL2, EIF4E, MRPS16, INKA2, GRK6,
FBXO38, GARS1, CCNL1, CNOT1, WARS1, HINT3, PCM1, NASP, ZC3H6, PRKAR2B, DCTN1, RBM39, MTCO3P12, SP2, HADH, ATG2B, ARID3B, AC010525.5, HSPA8P17, UGT1A13P, AC006366.3, AK4P5, OR8H2, RP11-416K24.1, RP11-626I20.2,
TRAPPC2P7, RP11-45D17.1, IFNA2, RPL12P3, OR2M1P, RP11-136H13.2, OR2AJ1, MTND4LP11, CTD-2272G21.1, CTD-2335O3.2, AC002314.4, USP12PY, OR4F14P, RP11-335M9.1, UBE2V1P8, IGKV2D-36, RP11-492L8.1, AC103563.2, RP11-11L12.2, GPN3P1, AC000362.1, CTD-2151A2.2, CTB-10G5.1, RP11-286H14.2, RP11-683L23.6,
ZNF646P1, OR7E1P, RP11-489M13.2, OR5BQ1P, RPS3AP52, RP1-142F18.2, OR1S2, RP3-495O10.1, TRBV1, MAGEA7P, RP11-1396O13.22, RP11-63N3.2, OR8K4P, RBMY2QP, RP11-174C7.3, AC010492.5, OR5BP1P, CTD-2057D4.2, HNRNPDP2, IGHJ3P, RP5-1051D14.2, BRD9P1, CTC-461H2.3, KRTAP4-4, OR5M5P
